Organism: Danio rerio
Source: FishEnrichr library GO Biological Process GeneRIF Predicted zscore
Set type: genes predicted for the term from their co-expression with genes already linked to it

Genes (103):
ajuba, akap12b, akt2, alcamb, amotl2a, apela, aplnrb, arf1, bmp2b, cad, ccnd1, cdt1, cdx4, cers2b, crabp2b, csad, ctcf, ctnna1, cxadr, cyp26a1, ddx39ab, dhfr, dld, dvl2, efnb2b,
eif4ebp3l, elavl1a, ephb4b, esco2, etv4, etv5b, fbl, fgf3, fgf8a, fgfr1a, foxa3, foxd3, foxi1, fzd7a, gata6, gpc4, gsc, gspt1l, hcfc1a, hdac1, her1, her7, hes3, id1, ism1,
itga5, krt8, lamb1a, lft1, lft2, metap2b, mthfd1b, mttp, ncaph, net1, nog1, nolc1, nucleolin, panx1a, pard6gb, pcna, pip5k1aa, pou5f3, prpf8, rac1a, racgap1, rad21a, rarab, ror2, ruvbl2,
ryk, sae1, sall4, sdc2, sfrp1a, slc16a1b, slc43a1a, smad5, smarca4a, smo, snai1a, snu13b, sox32, sp5l, ssrp1a, sulf1, tbx16, tbxta, tdgf1, utp25, vangl2, vrtn, wee1, wls, wnt11,
wnt5b, yap1, ybx1

Set: prechordal plate formation (GO:0021501)
